Organism: Caenorhabditis elegans
Source: WormBase phenotype annotations

Genes whose perturbation gives this phenotype (2):
- kcc-2 (K+/Cl-Cotransporter): (allele) WBPaper00035082
- unc-49 (Gamma-aminobutyric acid receptor subunit beta;Neur_chan_memb domain-containing protein;Neurotransmitter-gated ion-channel ligand-binding domain-containing protein;Neurotransmitter-gated ion-channel transmembrane domain-containing protein;uncharacterized protein): (allele) WBPaper00035082

Phenotype: muscimol resistant
Animals fail to respond to the concentration of muscimol that elicits a response in control animals. Alternatively, animals require increased concentration or longer exposure to this compound to elicit the response compared to control animals.
Identifier: WBPhenotype:0001204
Parent terms: is a drug resistant; is a chemical resistant; is a muscimol response variant
